regulation of chromatin organization
Danio rerio, Gene Ontology annotations

Any process that modulates the frequency, rate or extent of chromatin organization.

Identifier: GO:1902275
Synonyms: regulation of chromatin organisation; regulation of establishment or maintenance of chromatin architecture
Parent terms: is a regulation of cellular component organization
Regulates: regulates chromatin organization
Child terms with annotated genes: regulation of heterochromatin organization (3); negative regulation of chromatin organization (3)
Aspect: biological process
Evidence codes: IBA biological aspect of ancestor

Genes annotated directly (1):
- ssrp1a (structure specific recognition protein 1a): involved in, IBA

Further genes annotated to more specific terms (3):
- phf2 (PHD finger protein 2)
- prdm14 (PR domain containing 14)
- phf8 (PHD finger protein 8)
